GO term: dendritic transport
Species: Homo sapiens
Database: Gene Ontology annotations
Description: The directed movement of organelles or molecules along microtubules in dendrites.
Identifier: GO:0098935
Synonyms: dendrite cargo transport
Parent terms: is a axo-dendritic transport
Child terms with annotated genes: anterograde dendritic transport (11); dendritic transport of mitochondrion (2); dendritic transport of messenger ribonucleoprotein complex (3)
Aspect: biological process
Evidence codes: IEA electronic annotation

Genes annotated directly (2):
- RABGEF1 (RAB guanine nucleotide exchange factor 1): involved in, IEA
- KIF2A (kinesin family member 2A): involved in, IEA

Further genes annotated to more specific terms (16):
FLOT2, HNRNPU, KIF17, KIF3B, KIF5A, KIF5B, KIF5C, KIFAP3, KIFC2, PURA, RAB17, SFPQ, STAU1, STAU2, TRAK2, WASF1
